# ubiquitin-protein transferase activator activity

Organism: Drosophila melanogaster
Source: Gene Ontology annotations
Aspect: molecular function
Evidence codes: IEA electronic annotation

Binds to and increases the activity of a ubiquitin-protein transferase.

Genes annotated directly: enables, IEA (4):
cort, fzr, fzr2, fzy

Further genes annotated to more specific terms (1):
- Pex12 (Peroxin 12)

Identifier: GO:0097027
Parent terms: is a enzyme activator activity; is a ubiquitin-protein transferase regulator activity
Child terms with annotated genes: ubiquitin ligase activator activity (5)
